non-syndromic X-linked intellectual disability 105
Rattus norvegicus, Alliance of Genome Resources disease annotations

A non-syndromic X-linked intellectual disability characterized by borderline to moderate intellectual disability, variable poor or absent speech, and behavioral problems that has material basis in hemizygous mutation in the USP27X gene on chromosome Xp11.23.

Identifier: DOID:0112036
Synonyms: INTELLECTUAL DISABILITY, X-LINKED 105; MRX105; USP27X-RELATED CONDITION; XLID105; X-linked intellectual developmental disorder 105; X-linked mental retardation 105
Parent terms: is a non-syndromic X-linked intellectual disability; is a X-linked recessive disease
Evidence codes: IEA electronic annotation

Associated genes (1):
- Usp27x (ubiquitin specific peptidase 27, X-linked): implicated via orthology, IEA based on USP27X (Hsa)
